# Antisocial Personality Disorder

Organism: Homo sapiens
Source: Harmonizome dataset HuGE Navigator Gene-Phenotype Associations
Set type: phenotype
Association: gene-phenotype associations by automated GWAS curation
Measurement: genetic association by text-mining

A personality disorder that involves a pervasive pattern of disregard for, and violation of, the rights of others that begins in childhood or early adolescence and continues into adulthood. (Human Disease Ontology, DOID_10939)

Genes (42):
ADH1B, ALDH2, ANKK1, AR, AVPR1A, BDNF, CHRM2, CHRNA2, CNR1, COL25A1, COMT, DBH, DRD2, DRD3, DRD4, DRD5, DYRK1A, ESR1, FAAH, GABBR2, GABRA2, GRIN2B, HTR1B, HTR2A, HTR2C,
HTR3A, HTR3B, LMX1B, MAOA, NR4A2, NTRK2, OPRM1, OXTR, PRKCG, ROBO2, SLC6A3, SLC6A4, SNAP25, TFAP2B, TH, TMPRSS9, TPH1
